Gene list: macromolecular complex (part 1 of 2)
Species: Homo sapiens
Database: Harmonizome dataset GO Cellular Component Annotations 2015
Description: A stable assembly of two or more macromolecules, i.e. proteins, nucleic acids, carbohydrates or lipids, in which the constituent parts function together. (Gene Ontology, GO_0032991)
Link: http://amigo.geneontology.org/amigo/term/GO:0032991
Set type: cellular component

Genes (4516):
A1CF AAAS ABAT ABCA1 ABCA2 ABCA7 ABCB6 ABCB8 ABCC8 ABCC9 ABCD4 ABCF1 ABCF2 ABCG5 ABCG8 ABHD12 ABHD6 ABI1 ABI2 ABRAXAS1 ABRAXAS2 ABT1 ACD ACIN1 ACKR2
ACLY ACR ACTA1 ACTA2 ACTB ACTC1 ACTG1 ACTL6A ACTL6B ACTL7A ACTN2 ACTN3 ACTN4 ACTR10 ACTR1A ACTR1B ACTR2 ACTR3 ACTR3B ACTR3C ACTR5 ACTR8 ACVR1 ACVR1B ACVR1C
ACVR2A ACVR2B ADAM8 ADAR ADCY2 ADCYAP1R1 ADD1 ADD2 ADGRV1 ADIPOQ ADRA2A ADRB2 ADRB3 ADRM1 AEBP2 AFAP1L1 AFF1 AFF4 AFTPH AGFG1 AGL AGO1 AGO2 AGO3 AGO4
AHCTF1 AHI1 AHR AHRR AHSP AICDA AIF1 AIF1L AIM2 AIMP1 AJUBA AKAP17A AKAP4 AKAP6 AKAP9 AKIRIN2 AKT1S1 AKTIP ALB ALK ALKBH1 ALS2 ALX1 ALX4 ALYREF
AMFR AMOT AMOTL1 ANAPC1 ANAPC10 ANAPC11 ANAPC13 ANAPC15 ANAPC16 ANAPC2 ANAPC4 ANAPC5 ANAPC7 ANG ANKFY1 ANKRD1 ANKRD17 ANKRD2 ANKRD26 ANO1 ANO2 ANO6 ANP32E ANXA1 ANXA2
AP1B1 AP1G1 AP1G2 AP1M1 AP1M2 AP1S1 AP1S2 AP1S3 AP2A1 AP2A2 AP2B1 AP2M1 AP2S1 AP3B1 AP3B2 AP3D1 AP3M1 AP3M2 AP3S1 AP3S2 AP4B1 AP4E1 AP4M1 AP5B1 AP5M1
AP5S1 AP5Z1 APAF1 APBA1 APC APC2 APCS APEX1 API5 APOA1 APOA2 APOA5 APOB APOBEC3F APOBEC3G APOBEC3H APOBR APOC1 APOC2 APOC3 APOC4 APOD APOE APOF APOH
APOL1 APOM APOO APP APPBP2 APPL1 APPL2 APTX AQP2 AQP4 AQR AR ARCN1 ARFGEF1 ARFGEF2 ARHGAP4 ARHGAP6 ARHGEF2 ARHGEF7 ARID1A ARID1B ARID4A ARID5A ARIH1 ARL3
ARL6 ARL6IP1 ARL8A ARL8B ARNT ARNT2 ARPC1A ARPC1B ARPC2 ARPC3 ARPC5 ARPC5L ARRB1 ASB2 ASB4 ASCC1 ASCL3 ASF1A ASF1B ASH2L ASPM ASXL1 ASXL2 ASZ1 ATF1
ATF3 ATF4 ATF5 ATF6B ATF7IP ATG12 ATG13 ATG14 ATG3 ATG5 ATP12A ATP1A1 ATP1A2 ATP1A3 ATP1A4 ATP1B1 ATP1B2 ATP1B3 ATP1B4 ATP23 ATP2A1 ATP2B4 ATP4B ATP5F1A ATP5F1B
ATP5F1C ATP5F1D ATP5F1E ATP5IF1 ATP5MC1 ATP5MC2 ATP5MC3 ATP5ME ATP5MF ATP5MG ATP5MGL ATP5MJ ATP5MK ATP5PB ATP5PD ATP5PF ATP5PO ATP6AP1 ATP6AP1L ATP6V0A1 ATP6V0A2 ATP6V0A4 ATP6V0B ATP6V0C ATP6V0D1
ATP6V0D2 ATP6V0E1 ATP6V0E2 ATP6V1A ATP6V1B1 ATP6V1B2 ATP6V1C1 ATP6V1C2 ATP6V1D ATP6V1E1 ATP6V1E2 ATP6V1F ATP6V1G1 ATP6V1G2 ATP6V1G3 ATP6V1H ATRX ATXN1 ATXN2 ATXN2L ATXN7L3 AURKA AURKB AURKC AXIN1
AXIN2 AZGP1 B2M B9D1 B9D2 BABAM1 BABAM2 BACC1 BAG6 BAHD1 BAIAP2L2 BAK1 BAP1 BARD1 BARX2 BASP1 BAX BAZ1A BAZ1B BAZ2A BBIP1 BBS1 BBS2 BBS4 BBS5
BBS7 BBS9 BCAS2 BCAS3 BCCIP BCKDHA BCKDHB BCKDK BCL10 BCL2 BCL2L1 BCL3 BCOR BCR BCS1L BECN1 BEST1 BEST2 BEST3 BEST4 BET1L BEX1 BFSP1 BFSP2 BHMT
BICD1 BIN1 BIN2 BIN3 BIRC2 BIRC3 BIRC5 BIRC7 BIRC8 BLOC1S1 BLOC1S2 BLOC1S3 BLOC1S4 BLOC1S5 BLOC1S6 BMAL1 BMAL2 BMF BMPR1B BNIP1 BOD1 BOD1L2 BOP1 BPTF BRAP
BRCA1 BRCA2 BRCC3 BRD1 BRD4 BRD8 BRF1 BRK1 BRMS1 BRMS1L BRPF1 BRPF3 BSND BSX BTBD1 BTBD2 BTBD6 BTRC BUB1 BUB1B BUB3 BUD13 BUD31 C1D C1QA
C1QB C1QC C1QL1 C1QL2 C1QL3 C1QL4 C1QTNF1 C1QTNF2 C1QTNF3 C1QTNF5 C1QTNF6 C1QTNF7 C1QTNF8 C1QTNF9 C1QTNF9B C5 C6 C7 C8A C8B C8G C9 CAB39 CABP1 CACNA1A
CACNA1B CACNA1C CACNA1D CACNA1E CACNA1F CACNA1G CACNA1H CACNA1I CACNA1S CACNA2D1 CACNA2D2 CACNA2D3 CACNA2D4 CACNB1 CACNB2 CACNB3 CACNB4 CACNG1 CACNG2 CACNG3 CACNG4 CACNG5 CACNG6 CACNG7 CACNG8
CACTIN CACUL1 CACYBP CAD CALCOCO1 CALR CAMK1G CAMK2B CAMK2D CAMSAP1 CAND1 CANX CAPG CAPN2 CAPN3 CAPN6 CAPRIN1 CAPRIN2 CAPZA1 CAPZA2 CAPZA3 CAPZB CARD10 CARD11 CARD8
CARHSP1 CARMIL1 CARMIL2 CASC3 CASP1 CASP10 CASP12 CASP14 CASP4 CASP5 CASP8 CASP9 CASQ2 CATSPER1 CATSPER2 CATSPER3 CATSPER4 CATSPERB CATSPERD CATSPERE CATSPERG CAV1 CAV2 CAV3 CAVIN1
CAVIN3 CBL CBLL1 CBX1 CBX2 CBX3 CBX4 CBX5 CBX6 CBX7 CBX8 CC2D2A CCAR2 CCBE1 CCDC8 CCM2 CCNB1 CCNC CCND1 CCND2 CCND3 CCNE1 CCNF CCNH CCNK
CCNQ CCNT1 CCNY CCP110 CCT2 CCT3 CCT4 CCT5 CCT6A CCT6B CCT7 CCT8 CD19 CD200R1 CD247 CD2AP CD2BP2 CD34 CD3D CD3E CD3G CD4 CD40 CD44 CD74
CD79A CD79B CD8A CD8B CDC16 CDC20 CDC23 CDC26 CDC27 CDC37 CDC40 CDC42 CDC45 CDC5L CDC6 CDC73 CDCA5 CDCA8 CDH1 CDH2 CDK1 CDK12 CDK13 CDK14 CDK2
CDK4 CDK5 CDK5R1 CDK5R2 CDK5RAP2 CDK5RAP3 CDK6 CDK7 CDK8 CDK9 CDKN1A CDKN1B CDKN2A CDX2 CEBPA CEBPB CECR2 CELF1 CENPA CENPC CENPE CENPF CENPH CENPI CENPK
CENPM CENPN CENPO CENPT CENPU CENPV CENPW CEP162 CEP164 CEP170 CEP170B CEP250 CEP290 CEP57 CEP57L1 CEP76 CEP83 CEP89 CEP97 CETN2 CETP CFAP20 CFAP263 CFDP1 CFLAR
CFTR CGN CGNL1 CHAF1A CHAF1B CHAMP1 CHD3 CHD4 CHD5 CHD6 CHD8 CHEK1 CHM CHML CHMP1A CHMP1B CHMP2A CHMP2B CHMP4A CHMP4B CHMP6 CHMP7 CHRAC1 CHRNA1 CHRNA10
CHRNA2 CHRNA3 CHRNA4 CHRNA5 CHRNA6 CHRNA9 CHRNB1 CHRNB2 CHRNB3 CHRNB4 CHRND CHRNE CHRNG CHTOP CHUK CHURC1-FNTB CIAO1 CIAO2B CIAO3 CIMAP1D CIRBP CIRSR CISD2 CITED2 CKAP2
CKAP5 CLASP1 CLASP2 CLCC1 CLCF1 CLCN1 CLCN2 CLCNKA CLCNKB CLIC1 CLIC2 CLIC3 CLIC4 CLIC5 CLIC6 CLIP1 CLIP2 CLMP CLNS1A CLOCK CLP1 CLPP CLPX CLTA CLTB
CLTC CLTCL1 CLU CNEP1R1 CNGA3 CNGB1 CNGB3 CNIH2 CNIH3 CNOT1 CNOT10 CNOT11 CNOT12 CNOT2 CNOT3 CNOT4 CNOT6 CNOT6L CNOT7 CNOT8 CNOT9 CNST CNTF CNTFR CNTN2
CNTNAP1 CNTNAP2 COBL COG1 COG2 COG3 COG4 COG5 COG6 COG7 COG8 COL10A1 COL11A1 COL11A2 COL12A1 COL13A1 COL14A1 COL15A1 COL16A1 COL17A1 COL18A1 COL19A1 COL1A1 COL1A2 COL20A1
COL21A1 COL22A1 COL23A1 COL24A1 COL25A1 COL26A1 COL27A1 COL28A1 COL2A1 COL3A1 COL4A1 COL4A2 COL4A3 COL4A4 COL4A5 COL4A6 COL5A1 COL5A2 COL5A3 COL6A1 COL6A2 COL6A3 COL6A5 COL6A6 COL7A1
COL8A1 COL8A2 COL9A1 COL9A2 COL9A3 COLEC10 COLEC11 COLEC12 COLQ COMMD1 COPA COPB1 COPB2 COPE COPG1 COPG2 COPS2 COPS3 COPS4 COPS5 COPS6 COPS7A COPS7B COPS8 COPZ1
COPZ2 CORO1A CORO1B CORO2A COX10 COX15 COX4I2 COX6A1 COX6A2 COXFA4 CPAP CPEB1 CPEB2 CPEB3 CPLX1 CPLX2 CPS1 CPSF1 CPSF2 CPSF3 CPSF4 CPSF6 CPSF7 CPT1C CR1L
CR2 CRB2 CRB3 CRBN CRCP CREB1 CREBBP CREG1 CREM CRHBP CRLF1 CRNKL1 CRTAP CRX CSDE1 CSF1 CSF1R CSF2RB CSNK1A1 CSNK1A1L CSNK1D CSNK2A1 CSNK2A2 CSNK2B CSPP1
CSTF2 CTBP1 CTBP2 CTC1 CTDNEP1 CTDP1 CTHRC1 CTNNA1 CTNNB1 CTNNBIP1 CTNNBL1 CTR9 CTTN CTU2 CUL1 CUL2 CUL3 CUL4A CUL4B CUL5 CUL7 CUL9 CWC15 CWC22 CWC27
CXADR CXXC1 CYB5R3 CYBA CYBB CYCS CYFIP1 CYLD CYP2A6 DAB2 DAB2IP DACH1 DACT1 DAD1 DAG1 DAP3 DAXX DAZL DBF4B DBNL DBT DCAF1 DCAF10 DCAF11 DCAF12
DCAF13 DCAF16 DCAF17 DCAF4 DCAF5 DCAF6 DCAF7 DCAF8 DCN DCP1A DCP1B DCP2 DCTN1 DCTN2 DCTN3 DCTN4 DCTN5 DCTN6 DCUN1D1 DCX DCXR DDB1 DDB2 DDIT3 DDOST
DDR1 DDX1 DDX11 DDX19A DDX19B DDX20 DDX23 DDX25 DDX39B DDX3X DDX4 DDX41 DDX5 DDX6 DEAF1 DENND4C DENND5A DEPDC1 DERL1 DES DFFA DFFB DGCR8 DGKI DHTKD1
DHX15 DHX16 DHX29 DHX32 DHX35 DHX38 DHX8 DHX9 DIABLO DICER1 DIPK2A DIS3 DIS3L DIS3L2 DISC1 DIXDC1 DKC1 DLAT DLG1 DLG2 DLG3 DLG4 DLGAP2 DLST DLX5
DMAC2L DMAP1 DMBX1 DMD DMTN DNA2 DNAH1 DNAH10 DNAH11 DNAH12 DNAH14 DNAH2 DNAH3 DNAH5 DNAH6 DNAH7 DNAH8 DNAH9 DNAI1 DNAI2 DNAJA1 DNAJA3 DNAJC10 DNAJC13 DNAJC19
DNAJC21 DNAJC3 DNAL4 DNALI1 DNHD1 DNM1 DNM1L DNM2 DNM3 DNMT1 DNMT3A DNMT3B DOC2B DOCK7 DPF1 DPF2 DPF3 DPM1 DPM2 DPM3 DPP6 DPY30 DPYSL2 DPYSL3 DQX1
DR1 DRC4 DRG1 DROSHA DSCC1 DSN1 DSP DST DTHD1 DTL DTNA DTNBP1 DVL1 DYNC1H1 DYNC1I1 DYNC1I2 DYNC1LI1 DYNC1LI2 DYNC2H1 DYNC2LI1 DYNLL1 DYNLL2 DYNLRB1 DYNLRB2 DYNLT1
DYNLT2 DYNLT3 DYRK1A DYRK2 DZIP1 E2F1 E2F2 E2F3 E2F4 E2F5 E2F6 E2F7 E2F8 EAF1 EAF2 ECPAS ECSIT ECT2 EDA EDC3 EDC4 EDF1 EEA1 EED EEF1A1
EEF1A2 EEF1B2 EEF1D EEF2 EEFSEC EFTUD2 EGFR EHMT2 EID3 EIF2A EIF2AK2 EIF2AK4 EIF2B1 EIF2B2 EIF2B3 EIF2B4 EIF2B5 EIF2D EIF2S1 EIF2S2 EIF3A EIF3B EIF3C EIF3CL EIF3D
EIF3E EIF3F EIF3G EIF3H EIF3I EIF3J EIF3K EIF3L EIF3M EIF4A1 EIF4A2 EIF4A3 EIF4B EIF4E EIF4E1B EIF4E2 EIF4E3 EIF4EBP1 EIF4EBP3 EIF4G1 EIF4G2 EIF4G3 EIF4H EIF5A EIF5A2
EIF5AL1 EIF6 ELANE ELL ELL2 ELL3 ELOB ELOC ELP1 ELP2 ELP3 ELP4 ELP5 ELP6 EMC1 EMC10 EMC2 EMC3 EMC4 EMC6 EMC7 EMC8 EMC9 EMD EME1
EMID1 EMILIN1 EMILIN2 EML1 EML2 EML3 EML4 EML5 EML6 ENC1 ENG ENKD1 ENO1 ENO2 ENO3 ENTR1 ENY2 EP300 EP400 EPAS1 EPB41 EPB41L2 EPC1 EPC2 EPN2
EPRS1 EPS15 EPS8 EPS8L1 EPS8L2 ERBB2 ERBB3 ERBB4 ERC1 ERCC1 ERCC2 ERCC3 ERCC4 ERCC5 ERCC6 ERCC6L ERCC8 ERG ERI1 ERLIN1 ERLIN2 ERN1 ERN2 ESCO1 ESCO2
ESPN ESR1 ESS2 ETF1 ETS1 ETV3 EXOC1 EXOC2 EXOC3 EXOC3L1 EXOC3L2 EXOC3L4 EXOC4 EXOC6 EXOC6B EXOC7 EXOC8 EXOSC1 EXOSC10 EXOSC2 EXOSC3 EXOSC4 EXOSC5 EXOSC6 EXOSC7
EXOSC8 EXOSC9 EXT2 EYA3 EZH1 EZH2 EZR FAAP100 FAAP20 FAAP24 FADD FAF1 FAF2 FAM110C FAM111A FAM186B FANCA FANCB FANCC FANCE FANCF FANCG FANCL FANCM FAS
FBF1 FBL FBXL12 FBXL15 FBXL19 FBXL2 FBXL21P FBXL3 FBXL4 FBXL5 FBXL7 FBXO10 FBXO11 FBXO15 FBXO17 FBXO2 FBXO21 FBXO24 FBXO25 FBXO27 FBXO31 FBXO4 FBXO44 FBXO6 FBXO7
FBXO8 FBXO9 FBXW11 FBXW4 FBXW5 FBXW7 FBXW8 FCER1G FCF1 FCN1 FCN2 FCN3 FCRL5 FER FERMT1 FERMT2 FERMT3 FEZ1 FGA FGB FGF13 FGFR1 FGG FGL1 FGL2
FH FHIP1B FIGLA FIGN FIP1L1 FIS1 FKBP15 FKBP1B FKBP4 FKRP FLG FLNA FLOT1 FLOT2 FLT1 FLT3 FLT4 FMN1 FMR1 FN1 FNTA FOS FOXC1 FOXD3 FOXE3
FOXF1 FOXF2 FOXH1 FOXP3 FRG1 FSD1 FTH1 FTL FTSJ3 FXR1 FXR2 FXYD1 FXYD2 FXYD3 FYN FZR1 G3BP1 GABARAP GABARAPL1 GABBR1 GABBR2 GABPA GABRA1 GABRA2 GABRA3
GABRA4 GABRA5 GABRA6 GABRB1 GABRB2 GABRB3 GABRD GABRE GABRG1 GABRG2 GABRG3 GABRP GABRQ GABRR1 GABRR2 GABRR3 GAN GANAB GAPDH GAR1 GAS2 GAS2L3 GAS7 GATA1 GATA2
GATA3 GATA4 GATA6 GATAD2A GATAD2B GATB GATC GCFC2 GCH1 GCHFR GCK GCLC GCLM GCM1 GCN1 GCSH GDI1 GEM GEMIN2 GEMIN4 GEMIN5 GEMIN6 GEMIN7 GEMIN8 GET4
GFAP GFI1 GFI1B GGA1 GGA2 GGA3 GHR GJA1 GJA10 GJA3 GJA4 GJA5 GJA8 GJA9 GJB1 GJB2 GJB3 GJB4 GJB5 GJB6 GJB7 GJC1 GJC2 GJC3 GJD2
GJD3 GJD4 GLDN GLE1 GLI3 GLMN GLRA1 GLRA2 GLRA3 GLRA4 GLRB GLUL GM2A GMPR GMPR2 GNA11 GNA12 GNA13 GNA14 GNA15 GNAI1 GNAI2 GNAI3 GNAL GNAO1
GNAQ GNAS GNAT1 GNAT2 GNAT3 GNAZ GNB1 GNB2 GNG10 GNG11 GNG12 GNG13 GNG2 GNG3 GNG4 GNG5 GNG7 GNG8 GNGT1 GNGT2 GOLGA3 GOLGA7 GOPC GOSR1 GOSR2
GPAA1 GPATCH1 GPD1 GPD1L GPD2 GPER1 GPIHBP1 GPN3 GPR101 GPR119 GPR160 GPR20 GPR37 GPR37L1 GPR61 GPR62 GPR63 GPR84 GPRC5C GPS1 GPS2 GRAMD2B GRB2 GRB7 GRIA1
GRIA2 GRIA3 GRIA4 GRID1 GRID2 GRIK1 GRIK2 GRIK3 GRIK4 GRIK5 GRIN1 GRIN2A GRIN2B GRIN2C GRIN2D GRIN3A GRIN3B GRM1 GRM7 GSC GSK3A GSK3B GSN GSTP1 GTF2A1
GTF2A1L GTF2A2 GTF2E2 GTF2F1 GTF2F2 GTF2H1 GTF2H3 GTF2H4 GTF2H5 GTF3C1 GTF3C2 GTF3C3 GTF3C4 GTF3C5 GTF3C6 GTPBP1 GTSE1 GUCY1A1 GUCY1B1 H1-0 H1-1 H1-10 H1-2 H1-3 H1-4
H1-5 H1-6 H1-7 H1-8 H2AB1 H2AC1 H2AC12 H2AC14 H2AC20 H2AC21 H2AC25 H2AC6 H2AC7 H2AJ H2AX H2AZ1 H2AZ2 H2BC1 H2BC11 H2BC12 H2BC13 H2BC14 H2BC15 H2BC17 H2BC18
H2BC21 H2BC26 H2BC3 H2BC5 H2BC9 H2BW1 H2BW2 H3-4 H3-5 H4C7 HADHA HADHB HAND1 HAND2 HAT1 HAUS1 HAUS2 HAUS3 HAUS4 HAUS5 HAUS6 HAUS7 HAUS8 HAX1 HBB
HBD HBE1 HBG1 HBG2 HBM HBQ1 HBZ HCFC1 HCK HCN2 HDAC1 HDAC10 HDAC11 HDAC2 HDAC3 HDAC4 HDAC5 HDAC6 HDAC7 HDAC8 HDAC9 HDGF HDLBP HEATR1 HELB
HELLS HELT HEMK2 HENMT1 HERPUD1 HES6 HEY2 HFE HHEX HIC1 HID1 HIF1A HIGD1A HINT1 HIPK2 HIRA HJURP HK3 HLA-DMB HLA-DOA HLA-DOB HLA-DPA1 HLA-DPB1 HLA-DQA2 HLA-DQB1
HLA-DQB2 HLA-DRA HLA-DRB1 HLA-DRB3 HLA-DRB4 HLA-DRB5 HLA-E HLA-F HLA-G HLCS HMGA1 HMGA2 HMGB1 HMGB2 HMGN1 HMGN2 HMGN3 HMGN4 HMGN5 HMGXB4 HNF1A HNF1B HNRNPA0 HNRNPA1 HNRNPA1L2
HNRNPA2B1 HNRNPA3 HNRNPAB HNRNPC HNRNPCL1 HNRNPCL2 HNRNPD HNRNPF HNRNPH1 HNRNPH2 HNRNPH3 HNRNPK HNRNPL HNRNPLL HNRNPM HNRNPR HNRNPU HNRNPUL1 HOOK1 HOOK2 HOOK3 HOXA10 HOXA11 HOXA9 HOXB13
HOXC10 HOXD12 HP HP1BP3 HPR HPS1 HPS3 HPS4 HPS5 HPS6 HSF1 HSP90AB1 HSPA14 HSPA1L HSPA2 HSPA5 HSPA6 HSPA8 HSPB1 HSPD1 HSPH1 HTRA2 HTT HUS1 HUS1B
HYAL2 ICE1 ICE2 ID2 IDE IFFO1 IFFO2 IFNL1 IFNLR1 IFT122 IFT140 IFT172 IFT20 IFT22 IFT25 IFT27 IFT38 IFT43 IFT46 IFT52 IFT54 IFT56 IFT57 IFT70A IFT70B
IFT74 IFT80 IFT81 IFT88 IGBP1 IGF1 IGF1R IGF2BP1 IGF2R IGFBP3 IGFBP5 IGHMBP2 IKBKB IKBKG IKZF1 IL10RB IL12A IL12B IL12RB1 IL13RA1 IL23A IL23R IL4R IL6 IL6R
IL6ST ILF2 ILF3 ILK IMMP2L IMP3 IMP4 IMPG2 INA INCENP ING2 ING3 ING4 ING5 INHA INHBA INIP INO80 INO80B INO80C INO80E INSIG1 INSIG2 INSM1 INSR
INSRR INTS1 INTS10 INTS11 INTS12 INTS2 INTS3 INTS4 INTS5 INTS6 INTS7 INTS8 INTS9 INVS IPO4 IPO5 IPO7 IQGAP1 IQGAP2 IRAK1 IRAK2 IRAK3 IRF1 IRF4 IRS1
ITGA1 ITGA10 ITGA11 ITGA2 ITGA2B ITGA3 ITGA4 ITGA5 ITGA6 ITGA7 ITGA8 ITGA9 ITGAD ITGAE ITGAL ITGAM ITGAV ITGAX ITGB1 ITGB2 ITGB3 ITGB3BP ITGB4 ITGB5 ITGB6
ITGB7 ITGB8 ITLN1 ITPR1 ITPR2 ITPR3 IVNS1ABP JADE1 JADE2 JADE3 JAKMIP1 JARID2 JAZF1 JCHAIN JPH1 JPH2 JPH3 JUN JUNB JUND JUP KANSL1 KANSL1L KANSL2 KANSL3
KARS1 KAT14 KAT2A KAT2B KAT5 KAT6A KAT6B KAT7 KAT8 KATNA1 KATNAL1 KATNAL2 KATNB1 KCNA1 KCNA10 KCNA2 KCNA3 KCNA4 KCNA5 KCNA6 KCNA7 KCNAB1 KCNAB2 KCNB1 KCNB2
KCNC1 KCNC2 KCNC3 KCNC4 KCND1 KCND2 KCND3 KCNE1 KCNE2 KCNE3 KCNE5 KCNF1 KCNG1 KCNG2 KCNG3 KCNG4 KCNH1 KCNH2 KCNH4 KCNH5 KCNIP1 KCNIP2 KCNIP3 KCNIP4 KCNJ1
KCNJ11 KCNJ14 KCNJ16 KCNJ2 KCNJ3 KCNJ4 KCNJ5 KCNJ6 KCNJ8 KCNK1 KCNK2 KCNK4 KCNK6 KCNMA1 KCNMB1 KCNMB2 KCNMB3 KCNMB4 KCNN1 KCNN4 KCNQ1 KCNQ2 KCNQ3 KCNQ4 KCNQ5
KCNS1 KCNS2 KCNS3 KCNT1 KCNT2 KCNU1 KCNV1 KCNV2 KCTD10 KCTD12 KCTD13 KCTD16 KCTD8 KDM1A KDM2A KDM2B KDM4C KDM5A KDM6A KEAP1 KGD4 KHDRBS1 KHSRP KIDINS220 KIF11
KIF12 KIF13A KIF13B KIF14 KIF15 KIF16B KIF17 KIF18A KIF18B KIF19 KIF1A KIF1B KIF1C KIF20A KIF20B KIF21A KIF21B KIF22 KIF23 KIF24 KIF25 KIF26A KIF26B KIF27 KIF2A
KIF2B KIF2C KIF3A KIF3B KIF3C KIF4A KIF4B KIF5A KIF5B KIF5C KIF6 KIF7 KIF9 KIFAP3 KIFC1 KIFC2 KIFC3 KLC1 KLC2 KLC3 KLC4 KLF1 KLF4 KLHDC3 KLHL12
KLHL13 KLHL2 KLHL20 KLHL21 KLHL22 KLHL25 KLHL3 KLHL41 KLHL42 KLHL7 KLHL8 KLHL9 KLRC1 KLRC2 KLRD1 KMT2A KMT2B KMT2C KMT2D KMT2E KMT5C KNDC1 KNL1 KNSTRN KNTC1
KPNA1 KPNA3 KPNB1 KRIT1 KRR1 KRT1 KRT10 KRT12 KRT13 KRT14 KRT15 KRT16 KRT17 KRT18 KRT19 KRT2 KRT20 KRT222 KRT23 KRT24 KRT25 KRT26 KRT27 KRT28 KRT3
KRT31 KRT32 KRT33A KRT33B KRT35 KRT36 KRT37 KRT38 KRT39 KRT40 KRT5 KRT6A KRT6B KRT6C KRT7 KRT71 KRT72 KRT73 KRT74 KRT75 KRT76 KRT77 KRT78 KRT79 KRT8
KRT80 KRT81 KRT82 KRT83 KRT84 KRT85 KRT86 KRT9 KRTAP1-1 KRTAP1-3 KRTAP1-4 KRTAP1-5 KRTAP10-1 KRTAP10-10 KRTAP10-11 KRTAP10-12 KRTAP10-2 KRTAP10-3 KRTAP10-6 KRTAP10-7 KRTAP10-8 KRTAP11-1 KRTAP12-1 KRTAP12-2 KRTAP12-3
KRTAP12-4 KRTAP13-1 KRTAP13-2 KRTAP13-3 KRTAP13-4 KRTAP15-1 KRTAP16-1 KRTAP17-1 KRTAP19-1 KRTAP19-2 KRTAP19-3 KRTAP19-4 KRTAP19-5 KRTAP19-6 KRTAP19-7 KRTAP19-8 KRTAP2-1 KRTAP2-2 KRTAP20-1 KRTAP20-2 KRTAP20-3 KRTAP21-1 KRTAP21-2 KRTAP21-3 KRTAP22-1
KRTAP22-2 KRTAP23-1 KRTAP24-1 KRTAP25-1 KRTAP26-1 KRTAP27-1 KRTAP29-1 KRTAP3-1 KRTAP3-2 KRTAP3-3 KRTAP4-1 KRTAP4-11 KRTAP4-12 KRTAP4-2 KRTAP4-3 KRTAP4-4 KRTAP4-5 KRTAP4-6 KRTAP4-8 KRTAP4-9 KRTAP5-1 KRTAP5-10 KRTAP5-11 KRTAP5-2 KRTAP5-3
KRTAP5-4 KRTAP5-5 KRTAP5-6 KRTAP5-7 KRTAP5-8 KRTAP5-9 KRTAP6-1 KRTAP6-2 KRTAP7-1 KRTAP8-1 KRTAP9-1 KRTAP9-2 KRTAP9-3 KRTAP9-4 KRTAP9-6 KRTAP9-7 KRTAP9-8 KRTAP9-9 KRTCAP2 KXD1 L3MBTL1 LAMA1 LAMA2 LAMA3 LAMA4
LAMA5 LAMB1 LAMB2 LAMB3 LAMC1 LAMC2 LAMTOR1 LAMTOR2 LAMTOR3 LAMTOR4 LAMTOR5 LARP1 LARP4B LARP6 LARP7 LAS1L LAT LBX1 LCAT LCP1 LDB1 LDB2 LDLR LDLRAP1 LEF1
LEO1 LEPR LGALS3 LHX1 LHX3 LIFR LIG4 LIMD1 LIMS1 LIN28A LIN37 LIN52 LIN7A LIN7B LIN7C LIN9 LIPC LMNA LMNB1 LMNB2 LMNTD1 LMO2 LMO4 LMO7 LOC100996750
